Organism: Homo sapiens
Source: MSigDB 2026.2.Hs, GO biological process

Members (32):
CELF3, CELF4, CLNS1A, DAZAP1, DYRK1A, ERN1, FAM120A, FAM120A2P, HABP4, HNRNPLL, HSPA1A, NCBP1, NUP98, PIK3R1, POLR2A, PRDX6, PRMT5, RBM20, RBM22, RBMX, RPS6KB1, SETX, SLC38A2, SNW1, SRSF1,
SRSF5, STH, THRAP3, TRA2B, U2AF2, WDR77, ZPR1

Set: GOBP_POSITIVE_REGULATION_OF_RNA_SPLICING
positive regulation of RNA splicing
Exact source: GO:0033120
